# Proteus syndrome

Organism: Homo sapiens
Source: Alliance of Genome Resources disease annotations
Evidence codes: IAGP association of genotype and phenotype; IEA electronic annotation

A syndrome characterized by highly variable, progressive features including asymmetric and disproportionate overgrowth of body parts, connective tissue nevi, epidermal nevi, dysregulated adipose tissue, vascular malformations, dysmorphic facies with seizures or intellectual disability, and tumors that has material basis in mosaicism for a somatic activating mutation in the AKT1 gene on chromosome 14q32.3. There is significant risk of deep vein thrombosis.

Associated genes (1):
- AKT1 (AKT serine/threonine kinase 1): implicated via orthology, IEA based on Akt1 (Mmu) | implicated, IAGP PMID:21793738; IAGP

Identifier: DOID:13482
Synonyms: Elephant Man Disease; partial gigantism of hands and feet, nevi, hemihypertrophy, and macrocephaly; Proteus like syndrome
Parent terms: is a bone development disease; is a syndrome; is a Congenital Limb Deformities; is a Multiple Abnormalities
